# sonidegib

Organism: Homo sapiens
Source: Probes & Drugs

Targets (4):
- GPR183 (G protein-coupled receptor 183): cellular pActivity 5.5
- PGR (progesterone receptor): biochemical pActivity 4.71
- SHH (sonic hedgehog signaling molecule): cellular pActivity 8.26
- SMO (smoothened, frizzled class receptor): inhibitor, antagonist; biochemical pActivity 8.22; cellular pActivity 8.22; drug target
